Gene list: MP_DECREASED_WHITE_ADIPOSE_TISSUE_AMOUNT
Species: Mus musculus
Database: MSigDB 2026.2.Mm, Mammalian Phenotype Ontology
Description: reduced quantity of fat-storing cells/tissue
Exact source: MP:0001783

Members (88):
Rbl1, Pck1, Pdyn, Sirt1, Abca7, Agpat2, Amer1, Mlxipl, Epg5, Gpd2, Lipe, Opa3, Cnot6l, Igfbp3, Tkt, Cebpa, Hr, Acot13, Nipbl, Lyplal1, Gusb, Eif4ebp1, Rhbdf1, Vgf, Ucp1,
Gdf3, Rps6ka3, Htr2c, Gnas, Sgms1, Alkal2, Arv1, Dnajc15, Mark3, Adcyap1, Glra1, Mark2, Dock7, Mir378a, Prkar2b, Mir22, Htr4, Clstn3, E2f3, Scd1, Adgra1, Pparg, C3, Phyh, Crebbp,
Gatm, Braf, Npy4r, Impact, Id2, C1qtnf2, Lmna, Bscl2, Pla2g1b, Snrk, Ppargc1b, Cxcl14, Abcg8, Cidec, Abcg5, Cav1, Aebp1, Lipa, Npffr2, Ache, Ptpn1, Sh3pxd2b, Igf2bp2, Slc25a24, Or12d17,
Zdhhc13, Npy2r, Nos2, Gpsm1, Myc, Chd2, Arid5b, Kl, Cbl, Fgf21, Ncoa3, Tmeff2, Lrrc8c
